Organism: Candida dubliniensis CD36
Source: Gene Ontology annotations
Aspect: biological process
Evidence codes: IEA electronic annotation

Genes annotated directly (2):
- CD36_52470 (uncharacterized protein): acts upstream of or within, IEA
- YHB1 (Yhb1p): acts upstream of or within, IEA

GO term: cellular detoxification of nitrogen compound
Any cellular process that reduces or removes the toxicity of nitrogenous compounds which are dangerous or toxic. This includes the aerobic conversion of toxic compounds to harmless substances.
Identifier: GO:0070458
Synonyms: cellular detoxification of nitrogenous compound
Parent terms: is a detoxification of nitrogen compound; is a cellular detoxification; part of cellular response to stress
